SENSORY SYSTEM DISEASE
Homo sapiens, Enrichr library Jensen DISEASES Curated 2025

Set type: genes associated with a disease
Resource: http://diseases.jensenlab.org/

Genes (564):
CDHR1, GJB6, TRPM1, ELOVL4, RAX2, SOX2, RAB28, SEMA4A, MYO7A, KCNV2, MARVELD2, SLC24A1, STRC, PCARE, CEP78, ABCC1, CFH, BCOR, SMPX, RD3, OTX2, CLPB, ERCC2, LRIT3, FSCN2,
HMCN1, AGK, MSMO1, BBS2, GNAT2, GREB1L, MYO3A, CC2D2A, OTOA, CIB2, USH2A, MAB21L2, YAP1, CRIM1, ACTB, MYO1F, ADAM9, COL8A1, PDE6G, CRYAA, C9, STRA6, EYA4, GAS2, DCDC2,
BFSP1, ARL2, CRYBA1, MYO15A, KIF3B, GJB2, TMTC4, PHOX2A, ABHD12, ADCY1, CDH23, IMPG2, LCA5, RPGR, ATOH7, PDE6A, PDE6H, DOCK9, FOXE3, SERPINB6, TRNT1, NRL, ZEB2, BDP1, PTPRQ,
KRT3, ELMOD3, MPZL2, CNGB3, CLDN14, DHX38, RP2, TBC1D20, PTCH1, DMXL2, VPS4A, ATOH1, LOXL1, ERCC5, CRYGC, LTBP2, FYCO1, DMPK, RECQL4, CACNA2D4, WNT10A, LAMC1, CRYAB, ILDR1, FAR1,
FRMD7, MED27, CRYGS, SRD5A3, GRIP1, PSMC3, COPB1, CEP250, TUBB2B, SLC12A2, PDE1C, TRRAP, TMPRSS3, PRPS1, EPHA10, RPGRIP1, BEST1, SLC44A4, CHD7, SLC16A12, HGF, OPTN, PI4KB, CNGA3, GPATCH3,
MAP2, SLC39A5, SHH, ACTG1, CYP1B1, MSRB3, HTRA1, TBC1D24, PDE6D, SIX1, KIAA1549, LEMD2, ASB10, CFB, SMCHD1, POU3F4, NDP, GDF3, GSDME, ESRRB, FNBP4, EPS8, HMGB3, KMT2D, GALT,
WDR36, MVK, CACNA1F, TBX22, MYO6, DHDDS, NR2E3, NHS, TMEM43, IQCB1, VIM, VAX1, TBK1, FOXC1, LIM2, NAA10, INPP5K, RP9, COL18A1, CAPN15, LTF, CD164, AGBL5, PNPT1, SALL1,
PCDH15, AADAC, IFT54, OPN1MW, BMP7, TMEM98, EBP, FOXL2, UNC45B, SYNE4, PITX2, STX4, ZNF644, FLVCR1, GPR143, EXOSC2, SAG, APOE, CRB2, CST3, ALMS1, VCAN, FBN1, AGBL1, PITPNM3,
SNX3, SIX6, PRPH2, ABCB6, CYP4V2, REEP6, CNGB1, PANK4, RGR, CFAP410, P2RX2, WBP2, TUBB4B, SALL4, IMPG1, CHN1, REST, RPE65, TNFRSF10A, COCH, PRPF4, CCDC50, CEP290, HK1, RIPOR2,
GPR156, PDE6C, SCAPER, GRM6, CTDP1, BFSP2, KANK4, AIPL1, PRCD, THOC1, WFS1, SLC26A4, PIGL, TBL1Y, COL4A3, COL4A6, TRPM3, TGFBI, GRXCR2, TMCO1, POLR1D, RDX, GJA3, FBLN5, GCNT2,
PISD, OPA3, PAX2, EFEMP1, SPATA7, PAX6, CYP27A1, KRT12, LONP1, COL4A4, TMEM67, LRP2, ESPN, SMOC1, ABCA4, TNC, TECTA, NLRP3, GJA8, KITLG, GDF6, MINAR2, LRAT, COL10A1, EPS8L2,
ROR1, FZD5, ADGRV1, CLCC1, TRMU, EYS, PKHD1L1, USH1C, RDH12, CRX, PQBP1, POC1B, RGS9BP, RBP3, VWA8, SCO2, SNRNP200, FREM2, UNC119, IMPDH1, SIX3, NARS2, ERCC1, PCYT1A, RGS9,
CRYBA4, KCNA4, FNDC3B, USP48, OPN1SW, POMGNT1, SPNS2, FRK, SALL2, MAK, NTF4, ZNF513, NMNAT1, HKDC1, SCD5, IDH3B, TSPEAR, CFHR3, RBP4, NYX, GJB3, SLC2A1, IL1A, GFER, CDC14A,
RP1, ABHD5, TKFC, COL11A2, RAB3GAP2, MAP1B, PHYH, LHFPL5, GJA1, DIAPH3, SAMD11, PLS1, PEX7, PDE6B, MFRP, GRHL2, ZEB1, LOXHD1, CFHR1, EPG5, PJVK, GUCA1A, GRXCR1, RAX, CETP,
PORCN, IL1RN, POU4F3, MYH9, HARS1, MYOC, COL5A1, CA4, ARMS2, RP1L1, MCM2, GPSM2, TMIE, DCN, TCOF1, RB1, TOPORS, OFD1, NEK2, ATP2B2, USH1G, KARS1, PRPF3, ATP1B1, OTOG,
GPR179, DKC1, KCNJ13, GAB1, GUCY2D, PPIP5K2, CNNM4, SCLT1, OAT, KLHL7, BSND, MITF, SLC4A11, C3, ALDH1A3, FTL, P4HA2, FRAS1, TLCD3B, PDZD7, IFT172, LMX1A, IFT140, TFAP2A, PNPLA6,
PIK3C2A, ARR3, LRP5, TCF4, HMX1, MET, SLC4A4, SEMA3E, APCS, ROM1, TSPAN12, FAM111A, TMX3, TEK, TULP1, FREM1, DRAM2, CRYBB2, CRB1, CHMP4B, TDRD7, TJP2, MYCN, FADD, DSPP,
RDH5, KAT6B, CLRN2, SLC26A5, OSBPL2, DNMBP, RS1, LOX, CRYM, RIMS1, ARSG, ASPM, SMG8, CX3CR1, USP45, OPN1LW, CHM, LRTOMT, SDCCAG8, TTLL5, TTC8, CRYBB3, S1PR2, CRYBB1, TPRN,
RPGRIP1L, IDH3A, LRPAP1, RLBP1, FZD4, RAB3GAP1, GRAP, SLC17A8, CLDN19, VSX1, PRPF8, FAM161A, WDR19, CRYBA2, COL2A1, AHR, GNB3, GALK1, PRPF6, NOP10, NPHP1, BMP4, MERTK, NUP188, OCRL,
SERPINA1, HOMER2, COL11A1, GRK1, C12orf57, TMEM132E, CFHR5, TENM3, CFI, FILIP1L, PPP2R3C, PITX3, ESRP1, PRPF31, TIMP3, CTNNB1, TBC1D32, RHO, ARHGEF18, TRIOBP, OTOGL, KIF21A, PRIMPOL, NPHP4, CNGA1,
AGPS, CRYGD, CFHR2, DPYD, RARB, GUCA1B, TUBB3, GNAT1, HGSNAT, GLS, CLIC5, GNPAT, EPHA2, HSF4, GSN, WHRN, LSS, POLR1C, F13B, CFHR4, C2, MYH14, RDH11, PROM1, CLU,
CLDN9, SIPA1L3, SLC33A1, CLRN1, CERKL, ZNF469, TLR4, PRSS56, ADAMTSL4, CAST, ZIC2, LIPC, SLC7A14, ZNF408, CABP2, ERCC6, COL8A2, CEACAM16, ARL6, ACTA2, TMC1, IARS2, TMEM216, KIF11, CABP4,
FOXO1, MAF, MIP, CRYGB, KCNQ4, ATP11A, HCCS, IGBP1, GIPC3, VSX2, DIABLO, DIAPH1, OTOF, MAFB
